# ribonuclease P RNA binding

Organism: Schizosaccharomyces pombe
Source: Gene Ontology annotations
Aspect: molecular function
Evidence codes: IBA biological aspect of ancestor; IEA electronic annotation

Binding to RNA subunit of ribonuclease P.

Genes annotated directly (2):
- pop5 (Rnase P/MRP subunit Pop5): enables, IEA; IBA
- pop4 (Rnase P/MRP subunit): enables, IEA; IBA

Identifier: GO:0033204
Synonyms: RNase P RNA binding
Parent terms: is a RNA binding
